suramin binding
Bos taurus, Gene Ontology annotations

Binding to suramin, a naphthalenesulfonic acid compound which is used in the treatment of diseases caused by trypanosomes and worms.

Identifier: GO:0043924
Synonyms: Germanin binding
Parent terms: is a anion binding; is a organic acid binding; is a sulfur compound binding
Aspect: molecular function
Evidence codes: IEA electronic annotation

Genes annotated directly (1):
- RYR2 (ryanodine receptor 2): enables, IEA
